Organism: Xenopus laevis
Source: Gene Ontology annotations
Aspect: biological process
Evidence codes: IEA electronic annotation; ISS sequence or structural similarity

Genes annotated directly (1):
- tmem120a.L (transmembrane protein 120A L homeolog): acts upstream of or within, ISS

Genes annotated directly: acts upstream of or within, IEA (41):
atp6v1f.L atp6v1f.S cftr.L cftr.S chrna1.2.L chrna1.L chrna1.S chrna2.L chrna2.S chrna4.L chrna4.S chrna7.L chrna7.S chrnb1.L chrnb2.S chrnb3.L chrnb3.S chrnd.L chrne.L chrng.L gabra2.L gabra2.S gabra5.L gabra5.S gabra6.S
gabrb1.L gabrb2.L gabrb3.L gabrb3.S gabrg2.L gabrr2.L gabrr2.S glra2.L glra2.S glra3.L glra3.S glrb.L glrb.S htr3a.L htr3b.L XB5799637.L

Further genes annotated to more specific terms (187):
atp1a1.L, atp1b1.S, atp2b1.S, atp2b2.L, atp2b2.S, atp2b3.S, atp2b4.S, atp5f1a.L, atp5f1a.S, atp5f1b.L, atp5f1b.S, atp5mc2.L, atp5mc2.S, atp5mc3.L, atp5mc3.S, atp6v0a1.L, atp6v0a1.S, atp6v0a2.L, atp6v0a4.L, atp6v0b.L, atp6v0b.S, atp6v0c.L, atp6v0c.S, atp6v0d1.L, atp6v0d2.L,
atp6v0e1.L, atp6v0e1.S, atp6v0e2.S, atp6v1a.L, atp6v1a.S, atp6v1al.L, atp6v1b1.L, atp6v1b2.L, atp6v1b2.S, atp6v1c1.L, atp6v1c1.S, atp6v1c2.L, atp6v1c2.S, atp6v1e1.L, atp6v1e1.S, atp6v1g1.S, atp6v1g2.L, atp6v1g2.S, atp6v1g3.L, atp6v1g3.S, atp6v1h.L, atp6v1h.S, atp7a.L, cacna1b.S, cacna1c.S,
cacna1i.L, cacna1s.S, cacnb1.L, cacnb1.S, cacnb2.L, cacnb2.S, cacnb3.L, cacnb3.S, cacnb4.L, cacnb4.S, cacng1.L, cacng1.S, cacng4.L, cacng4.S, fkbp1a.L, grin1.L, grin1.S, grin2a.L, grin2c.L, hvcn1.L, hvcn1.S, itpr1.L, itpr1.S, kcna2.L, kcnj1.L,
kcnj1.S, kcnj11.L, kcnj11.S, kcnj21.L, kcnj21.S, kcnj8.L, kcnj8.S, kcnk1.L, kcnk1.S, kcnk10.L, kcnk10.S, kcnk13.L, kcnk13.S, kcnk15.L, kcnk15.S, kcnk16.L, kcnk2.L, kcnk2.S, kcnk5.S, kcnk6.L, kcnk6.S, kcnk7.L, kcnk9.L, letm1.L, letm1.S,
lrrc38.L, lrrc52.L, lrrc52.S, lrrc8e.L, lrtm2.S, micu1.S, micu2.L, micu2.S, micu3.L, nalcn.S, nnt.L, nnt.S, otop1.2.L, otop1.S, otop2.S, otop3.L, p2rx1.L, p2rx2.L, p2rx4.L, p2rx5.L, p2rx5.S, p2rx7.L, ryr1.L, ryr3.L, scara5.S,
scn5a.L, scn5a.S, scnn1a.L, scnn1a.S, scnn1b.L, scnn1b.S, scnn1g.L, scnn1g.S, slc12a1.L, slc12a2.L, slc12a2.S, slc12a3l.S, slc24a2.L, slc25a37.L, slc25a37.S, slc30a2.L, slc30a2.S, slc30a6.L, slc30a6.S, slc30a7.L, slc30a7.S, slc30a8.L, slc31a1.L, slc31a1.S, slc31a2.S,
slc39a9.L, slc39a9.S, slc40a1.L, slc40a1.S, slc41a2.L, slc9a1.L, slc9a1.S, slc9a4.L, slc9a4.S, slc9a5.L, slc9a6.L, slc9a7.L, slc9a7.S, slc9a8.S, slc9a9.L, slc9b2.L, slc9b2.S, slc9d1.L, smdt1.L, smdt1.S, tcirg1.L, tmem38a.L, tmem38a.S, tmem38b.L, tmem38b.S,
trpc1.L, trpc1.S, trpc4.L, trpc5.L, trpc5.S, trpm8.L, trpm8b.L, vdac1.L, vdac1.S, vdac2.S, vdac3.L, XB5813854.L

GO term: monoatomic ion transmembrane transport
A process in which a monoatomic ion is transported across a membrane. Monatomic ions (also called simple ions) are ions consisting of exactly one atom.
Identifier: GO:0034220
Synonyms: ion membrane transport; transmembrane ion transport
Parent terms: is a monoatomic ion transport; is a transmembrane transport
Child terms with annotated genes: monoatomic cation transmembrane transport (180); monoatomic anion transmembrane transport (10)
